Disease: syndactyly type 1
Species: Rattus norvegicus
Database: Rat Genome Database disease ontology annotations
Description: A syndactyly characterized by complete or partial webbing between the third and fourth fingers and/or the second and third toes that has material basis in heterozygous duplication of a region of chromosome 2q34-q36.
Identifier: DOID:0111816
Synonyms: CHROMOSOME 2q35 DUPLICATION SYNDROME; SD1; SDTY1; syndactyly type 1, with or without craniosynostosis; syndactyly type I; zygodactyly 2
Parent terms: is a autosomal dominant disease; is a chromosomal duplication syndrome; is a syndactyly
Evidence codes: ISO sequence orthology

Genes annotated directly (2):
- Ihh (Indian hedgehog signaling molecule): ISO PMID:21167467
- Nhej1 (nonhomologous end-joining factor 1): ISO from ClinVar
